# glycerol biosynthetic process

Organism: Homo sapiens
Source: Gene Ontology annotations
Aspect: biological process
Evidence codes: IDA direct assay; IEA electronic annotation; ISS sequence or structural similarity

The chemical reactions and pathways resulting in the formation of glycerol, 1,2,3-propanetriol, a sweet, hygroscopic, viscous liquid, widely distributed in nature as a constituent of many lipids.

Genes annotated directly (4):
- GOT1 (glutamic-oxaloacetic transaminase 1): involved in, ISS; IEA
- LEP (leptin): involved in, IEA
- PCK1 (phosphoenolpyruvate carboxykinase 1): involved in, ISS
- PGP (phosphoglycolate phosphatase): involved in, IDA PMID:26755581; IEA

Identifier: GO:0006114
Synonyms: glycerol anabolism; glycerol biosynthesis; glycerol formation; glycerol synthesis
Parent terms: is a glycerol metabolic process; is a alditol biosynthetic process
